Organism: Homo sapiens
Source: miEAA, miRTarBase mature

microRNAs (7):
hsa-miR-148b-5p hsa-miR-3168 hsa-miR-3662 hsa-miR-4287 hsa-miR-4685-3p hsa-miR-5584-3p hsa-miR-6874-3p

microRNA set: ATRN
